Gene list: btn2a1
Species: Homo sapiens
Database: Harmonizome dataset GeneRIF Biological Term Annotations
Description: butyrophilin, subfamily 2, member A1. This gene encodes a member of the immunoglobulin superfamily. The gene is located in a cluster of butyrophilin-like genes in the juxta-telomeric region of the major histocompatibility complex on chromosome 6. A pseudogene of this gene has been identified in this cluster. The encoded protein is an integral plasma membrane protein involved in lipid, fatty-acid, and sterol metabolism. Alterations in this gene may be associated with several disease states including metabolic syndrome. Multiple alternatively spliced transcript variants encoding different isoforms have been found for this gene. [provided by RefSeq, Jul 2013] (NCBI Entrez Gene Database, 11120)
Set type: biological term
Association: gene-biological term associations from literature-supported statements describing functions of genes
Measurement: association by literature curation

Genes (3):
- ILF3 (interleukin enhancer binding factor 3)
- APOA5 (apolipoprotein A5)
- BTN2A1 (butyrophilin subfamily 2 member A1)
